asplenia
Homo sapiens, Harmonizome dataset HPO Gene-Disease Associations

Absence (aplasia) of the spleen. (Human Phenotype Ontology, HP_0001746)

Link: http://compbio.charite.de/hpoweb/showterm?id=HP:0001746
Set type: phenotype
Association: gene-phenotype associations by mapping disease genes to disease phenotypes
Measurement: association by data aggregation

Genes (12):
AIRE, DNAI1, FAM111A, GDF1, MKS1, MYCN, NEK8, NPHP3, RPSA, STIM1, WNT3, ZIC3
